Gene list: Increased Mean Corpuscular Hemoglobin MP:0005561
Species: Mus musculus
Database: Enrichr library MGI Mammalian Phenotype Level 4 2024
Set type: genes associated with a phenotype
Resource: http://www.informatics.jax.org/

Genes (225):
A1cf Abca4 Ackr5 Acsf2 Adora1 Afmid Agpat1 Aicda Arhgap25 Arid3a Arpc2 Arrb1 Tat Atg16l1 Atn1 Atp11c Atp5mg Atrn Bcorl1 Bdh2 Bhlhe40 Bicral Bmp6 Bnip2 Bpgm
Brd2 Bscl2 Btg1 Btg2 Cav1 Cavin3 Ccl26 Ccnt1 Cdh23 Cdk5rap2 Cdk6 Cdsn Cfh Chn1 Chsy1 Ckb Cldn12 Clpp Copg1 Csnk1g1 Csnk1g3 Ctsa Ahrr CYP2C23P Dbnl
Dcaf10 Ddx6 Dkk3 Dlk1 Dnajc8 Dnmt3l Dock9 Dpp8 Dtx3l Duoxa2 Dusp16 Ehd1 Eif2b2 Elmo1 Elmod1 Eml1 Epb41 Epb41l4a Epn3 Eps15l1 Ercc5 Espn Exosc8 Ezh2 Trf
Fabp7 Fam53b Fbxo7 Foxo3 Fryl Gatm Gipc3 Gnao1 Gnb2 Gpc4 Gramd1c Gsdma H1f10 Hbs1l Heg1 Hjv HLA-B Hspb1 Hycc1 Il2 Insig1 Ipo8 Irag1 Irf8 Itgam
Itgb3 Jmjd4 Kcnb1 Kcnc1 Kctd9 Kit Kitl Klf13 Klf16 Knstrn Laptm5 Lclat1 Lcn2 Lepr Lmnb1 Lrpprc Lsm11 Ltbp1 Lyst Marchf2 Mbd1 Mfsd2b Mgat4b Mgme1 Mgrn1
Mical3 Mki67 Mmaa Msn Mst1 Mtor Mylip Myo1c Nexmif Nfe2l2 Nherf2 Nptn Nsmf Osm Pabpc1l Padi4 Pak2 Pde1b Pex3 Phf20l1 Phf8 Pik3cb Pitpnm1 Pls3 Plxna2
Pnpt1 Rbp4 Ppia Ppp1cc Prkd1 Prkg1 Prpf6 Psen2 Ptcd3 Ptges2 Ptpn2 Ptpra Pycr2 Rab2a Rab36 Rab3ip Rab43 Rasa1 Rdx Rhbdf2 Rimklb Ripply3 Rnf123 Rnf13 Rnf43
Rrad Sap30 Sar1b Sarnp Sesn1 Sik3 Skida1 Slbp Slc30a8 Slc38a2 Rft1 Slc6a14 Slc6a20b Smarcal1 Son Sox18 Spns2 STRA6LP Svop Tbx22 Tfr2 Thoc1 Thsd1 THUMPD3-AS1 Tmem79
Tmprss15 Tnip1 Tpi1 Trappc2l Trim10 Trim66 Trim8 Trip13 Tspan18 Ubac1 Ube2d1 Ube2i Umodl1 Usp1 Usp11 Usp19 Usp22 Usp33 Vangl1 Vkorc1l1 Xbp1 Xrcc5 Zswim6 Zwilch Zzef1
